microRNA set: Rps6kb1
Species: Mus musculus
Database: miEAA, NPInter mature

microRNAs (2):
mmu-miR-6539, mmu-miR-128-3p
